Organism: Macaca mulatta
Source: Gene Ontology annotations
Aspect: biological process
Evidence codes: IBA biological aspect of ancestor; IEA electronic annotation

Genes annotated directly (1):
- LYN (LYN proto-oncogene, Src family tyrosine kinase): involved in, IBA

Genes annotated directly: involved in, IEA (8):
IRF8, TREM2, CSF2, IL4, FLT3LG, GAS6, BATF3, AXL

Further genes annotated to more specific terms (10):
A0A5F7Z9Q7, BATF, BATF2, CAMK4, CCR7, DCSTAMP, DHRS2, F2RL1, TAOK3, UBD

GO term: dendritic cell differentiation
The process in which a precursor cell type acquires the specialized features of a dendritic cell. A dendritic cell is a leukocyte of dendritic lineage specialized in the uptake, processing, and transport of antigens to lymph nodes for the purpose of stimulating an immune response via T cell activation.
Identifier: GO:0097028
Parent terms: is a mononuclear cell differentiation
Child terms with annotated genes: plasmacytoid dendritic cell differentiation (1); myeloid dendritic cell differentiation (9); mature conventional dendritic cell differentiation (4)
